Gene list: TG(14:1(9Z)/20:4(8Z,11Z,14Z,17Z)/22:5(7Z,10Z,13Z,16Z,19Z))
Species: Homo sapiens
Database: Harmonizome dataset HMDB Metabolites of Enzymes
Link: http://www.hmdb.ca/metabolites/HMDB48319
Set type: metabolite
Association: protein-metabolite associations by manual literature curation
Measurement: association by literature curation

Genes (34):
APOA4 LIPA MTTP MGLL APOE LIPG CETP PLB1 CD36 PNLIPRP2 PNPLA4 DGAT2 CPT2 APOA5 SLC27A1 P4HB MOGAT2 CES1 PNPLA3 LIPC PNLIPRP1 LIPF PNLIP APOB DGAT1
MOGAT3 CPT1B APOC3 CEL LIPE APOA1 MOGAT1 LPL CPT1A
